Organism: Homo sapiens
Source: DSigDB
Evidence: text mining of abstracts

Genes named with it (24):
- HBB (hemoglobin subunit beta): PMID 24844337, 20484824, 23811833, 22956624, 21318302, 21146508
- INS (insulin): PMID 20001969, 23759020, 21958742, 24407852, 21656246, 24294048
- SLC29A2 (solute carrier family 29 member 2): PMID 21539390, 24021350, 23703920, 21872611, 23603835
- ARSA (arylsulfatase A): PMID 21415156, 23532686, 24917753, 23816610, 22942727
- VEGFA (vascular endothelial growth factor A): PMID 24844337, 20659485, 20067761, 22956624, 24510321
- DDR2 (discoidin domain receptor tyrosine kinase 2): PMID 22407462, 23615893, 22510283, 22313346, 22790688, 23866809
- ADA (adenosine deaminase): PMID 24407852, 20945394, 20860664, 21945936, 21106949, 21832250
- EDN1 (endothelin 1): PMID 21328028, 20001392, 20001392, 24793242, 24793242
- IL6 (interleukin 6): PMID 24133915, 22129171, 21146508, 21437870, 22341692
- APRT (adenine phosphoribosyltransferase): PMID 21872611, 22670848, 22759956, 23837961, 21832250
- ATP8A2 (ATPase phospholipid transporting 8A2): PMID 21983290, 20350503, 20692262, 20945394, 22951364, 24859298
- F3 (coagulation factor III, tissue factor): PMID 22097979, 23644607, 23595567, 23465252, 20654032
- CYREN (cell cycle regulator of NHEJ): PMID 21903962, 20238193, 22608949, 21664778, 24873803, 20182731
- SLC29A1 (solute carrier family 29 member 1 (Augustine blood group)): PMID 20424118, 22562044, 21678404, 21678404, 24162843, 24122028
- REG3A (regenerating family member 3 alpha): PMID 23515796, 23703920, 21872611, 21366300, 24284839, 21858682
- CAD (carbamoyl-phosphate synthetase 2, aspartate transcarbamylase, and dihydroorotase): PMID 23351617, 20664888, 20538671, 21664778, 22175000, 23190762
- F9 (coagulation factor IX): PMID 21317617, 23064666, 22810029, 20170841, 20654032, 20842548
- WDTC1 (WD and tetratricopeptide repeats 1): PMID 20958117, 21872611, 23832980, 21106949, 21062249
- ADORA2B (adenosine A2b receptor): PMID 20692262, 22269321, 23535933, 20067761, 23703920, 23603835
- PLAU (plasminogen activator, urokinase): PMID 20379085, 22041349, 21902765, 20654032, 24495764
- IGLL1 (immunoglobulin lambda like polypeptide 1): PMID 22955688, 22846707, 23190762, 20522811, 23188625
- PDE5A (phosphodiesterase 5A): PMID 21649691, 22503041, 20958117, 23865680, 23884568
- ACE (angiotensin I converting enzyme): PMID 21265878, 23935013, 23244362, 22198555, 23983908, 21203777
- CDT1 (chromatin licensing and DNA replication factor 1): PMID 21811918, 20876828, 20876828, 24402200, 23619510, 23619510

Compound: dipyridamole
